Apelin signaling pathway
Mus musculus, miEAA, KEGG mature

microRNAs (263):
mmu-miR-5121, mmu-miR-18a-5p, mmu-miR-297a-5p, mmu-miR-592-5p, mmu-miR-30b-5p, mmu-miR-466l-5p, mmu-miR-362-5p, mmu-miR-1894-5p, mmu-miR-669a-3p, mmu-miR-30d-5p, mmu-miR-29c-3p, mmu-miR-335-3p, mmu-miR-324-3p, mmu-miR-450b-5p, mmu-miR-182-5p, mmu-miR-466q, mmu-miR-19b-3p, mmu-miR-20b-5p, mmu-miR-294-3p, mmu-miR-342-3p, mmu-miR-1894-3p, mmu-miR-17-5p, mmu-miR-106b-5p, mmu-miR-1904, mmu-miR-133a-3p,
mmu-miR-140-3p, mmu-miR-291a-3p, mmu-miR-467g, mmu-miR-693-5p, mmu-miR-7a-5p, mmu-miR-124-5p, mmu-miR-125b-5p, mmu-miR-3057-3p, mmu-miR-30e-5p, mmu-miR-1199-5p, mmu-miR-16-5p, mmu-miR-339-5p, mmu-miR-1964-5p, mmu-miR-143-3p, mmu-miR-466a-3p, mmu-miR-3090-3p, mmu-miR-466i-3p, mmu-miR-344d-3p, mmu-miR-883a-5p, mmu-miR-669f-5p, mmu-miR-155-5p, mmu-miR-199b-3p, mmu-miR-669d-5p, mmu-miR-342-5p, mmu-miR-181b-5p,
mmu-miR-511-3p, mmu-miR-3087-3p, mmu-miR-1a-3p, mmu-miR-3059-5p, mmu-miR-1187, mmu-miR-29a-3p, mmu-miR-504-5p, mmu-miR-5098, mmu-miR-23b-5p, mmu-miR-218-5p, mmu-miR-2861, mmu-miR-26a-1-3p, mmu-miR-3110-5p, mmu-miR-297b-3p, mmu-miR-2136, mmu-miR-410-3p, mmu-miR-340-5p, mmu-miR-669f-3p, mmu-miR-124-3p, mmu-miR-696, mmu-miR-214-3p, mmu-miR-692, mmu-miR-223-3p, mmu-miR-759, mmu-miR-3078-5p,
mmu-miR-669m-3p, mmu-miR-541-5p, mmu-miR-181c-5p, mmu-miR-669l-5p, mmu-miR-199a-5p, mmu-miR-883b-3p, mmu-miR-224-5p, mmu-miR-3097-5p, mmu-miR-7578, mmu-miR-875-3p, mmu-miR-142a-3p, mmu-miR-3082-5p, mmu-miR-15a-5p, mmu-miR-3065-5p, mmu-miR-129-2-3p, mmu-miR-335-5p, mmu-miR-384-5p, mmu-miR-466e-3p, mmu-miR-5135, mmu-miR-669o-3p, mmu-miR-467f, mmu-miR-207, mmu-miR-1912-3p, mmu-miR-1981-5p, mmu-miR-466p-5p,
mmu-miR-23b-3p, mmu-miR-129-1-3p, mmu-miR-742-3p, mmu-miR-466c-3p, mmu-miR-295-3p, mmu-miR-466k, mmu-miR-302b-3p, mmu-miR-20a-5p, mmu-miR-882, mmu-miR-30c-5p, mmu-miR-466o-3p, mmu-miR-181d-5p, mmu-miR-466n-3p, mmu-miR-544-3p, mmu-miR-466d-5p, mmu-miR-741-3p, mmu-miR-1896, mmu-miR-466m-3p, mmu-miR-18b-5p, mmu-miR-296-3p, mmu-miR-669c-3p, mmu-miR-758-3p, mmu-miR-669g, mmu-miR-99b-5p, mmu-miR-377-3p,
mmu-miR-669a-3-3p, mmu-miR-1192, mmu-miR-1198-5p, mmu-miR-3089-5p, mmu-miR-24-3p, mmu-miR-743b-5p, mmu-miR-3470b, mmu-miR-199a-3p, mmu-miR-669a-5p, mmu-let-7b-5p, mmu-miR-466a-5p, mmu-miR-8103, mmu-miR-466e-5p, mmu-miR-764-5p, mmu-miR-129-5p, mmu-miR-431-5p, mmu-miR-1195, mmu-miR-425-5p, mmu-miR-302a-3p, mmu-miR-466d-3p, mmu-miR-27b-3p, mmu-miR-495-3p, mmu-miR-30a-5p, mmu-miR-22-3p, mmu-miR-3473a,
mmu-miR-292a-5p, mmu-miR-190a-5p, mmu-miR-3097-3p, mmu-miR-466b-3p, mmu-miR-378a-3p, mmu-miR-301b-3p, mmu-miR-497b, mmu-miR-297c-5p, mmu-miR-574-5p, mmu-miR-5104, mmu-miR-7b-5p, mmu-miR-34b-5p, mmu-miR-451a, mmu-miR-1897-5p, mmu-miR-363-5p, mmu-miR-499-5p, mmu-miR-126a-5p, mmu-miR-34a-5p, mmu-miR-290a-5p, mmu-miR-717, mmu-miR-150-5p, mmu-miR-669b-5p, mmu-miR-5113, mmu-miR-105, mmu-miR-3100-3p,
mmu-miR-27a-3p, mmu-miR-300-3p, mmu-miR-320-3p, mmu-miR-188-5p, mmu-miR-208a-3p, mmu-miR-344e-3p, mmu-miR-216b-5p, mmu-miR-3085-3p, mmu-miR-142a-5p, mmu-miR-3964, mmu-miR-136-5p, mmu-miR-181a-5p, mmu-miR-187-3p, mmu-miR-370-3p, mmu-miR-125b-2-3p, mmu-miR-106a-5p, mmu-miR-361-5p, mmu-miR-804, mmu-miR-9-5p, mmu-miR-3064-5p, mmu-miR-1970, mmu-miR-683, mmu-miR-1b-5p, mmu-miR-195a-5p, mmu-miR-208b-3p,
mmu-miR-1898, mmu-miR-599, mmu-miR-149-5p, mmu-miR-466i-5p, mmu-miR-1306-5p, mmu-miR-876-5p, mmu-miR-3098-3p, mmu-miR-466f-3p, mmu-miR-666-3p, mmu-miR-206-3p, mmu-miR-101b-3p, mmu-miR-703, mmu-miR-350-3p, mmu-miR-669e-5p, mmu-miR-5127, mmu-miR-5101, mmu-miR-29b-3p, mmu-miR-712-5p, mmu-miR-140-5p, mmu-miR-93-5p, mmu-miR-291b-3p, mmu-miR-3473c, mmu-miR-146a-5p, mmu-miR-709, mmu-miR-3071-5p,
mmu-miR-346-5p, mmu-miR-26a-5p, mmu-miR-669p-5p, mmu-miR-3470a, mmu-miR-542-3p, mmu-miR-1942, mmu-miR-122-5p, mmu-miR-302d-3p, mmu-miR-10b-5p, mmu-miR-466p-3p, mmu-miR-449a-5p, mmu-miR-10a-5p, mmu-miR-29b-1-5p, mmu-miR-34c-5p, mmu-miR-139-5p, mmu-miR-146b-5p, mmu-miR-883a-3p, mmu-miR-1943-5p, mmu-miR-185-5p, mmu-miR-5125, mmu-miR-298-5p, mmu-miR-362-3p, mmu-miR-144-3p, mmu-miR-665-3p, mmu-miR-297b-5p,
mmu-miR-669n, mmu-miR-1971, mmu-miR-509-5p, mmu-miR-145a-5p, mmu-miR-101a-3p, mmu-miR-329-3p, mmu-miR-883b-5p, mmu-miR-1191a, mmu-miR-1933-5p, mmu-miR-327, mmu-miR-875-5p, mmu-miR-706, mmu-miR-694
